# thiamine metabolic process

Organism: Rattus norvegicus
Source: Gene Ontology annotations
Aspect: biological process
Evidence codes: IEA electronic annotation; ISO sequence orthology

The chemical reactions and pathways involving thiamine (vitamin B1), a water soluble vitamin present in fresh vegetables and meats, especially liver.

Genes annotated directly (3):
- Acp3 (acid phosphatase 3): involved in, IEA; ISO
- Thtpa (thiamine triphosphatase): involved in, IEA
- Tpk1 (thiamin pyrophosphokinase 1): acts upstream of or within, ISO | involved in, IEA

Identifier: GO:0006772
Synonyms: thiamin metabolic process; thiamin metabolism; thiamine metabolism; vitamin B1 metabolic process; vitamin B1 metabolism
Parent terms: is a primary alcohol metabolic process; is a thiamine-containing compound metabolic process
Child terms with annotated genes: thiamine biosynthetic process (1)
